Organism: Homo sapiens
Source: Probes & Drugs

Targets (8):
- MMP1 (matrix metallopeptidase 1): biochemical pActivity 6.38
- MMP12 (matrix metallopeptidase 12): biochemical pActivity 9.62
- MMP13 (matrix metallopeptidase 13): biochemical pActivity 9.12
- MMP14 (matrix metallopeptidase 14): biochemical pActivity 8.13
- MMP2 (matrix metallopeptidase 2): biochemical pActivity 8.8
- MMP3 (matrix metallopeptidase 3): biochemical pActivity 7.8
- MMP8 (matrix metallopeptidase 8): biochemical pActivity 8.85
- MMP9 (matrix metallopeptidase 9): biochemical pActivity 7.92

Compound: CP544439
